# positive regulation of peptidyl-tyrosine phosphorylation

Organism: Bos taurus
Source: Gene Ontology annotations
Aspect: biological process
Evidence codes: ISS sequence or structural similarity

Any process that activates or increases the frequency, rate or extent of the phosphorylation of peptidyl-tyrosine.

Genes annotated directly (1):
- IL15 (interleukin 15): involved in, ISS

Further genes annotated to more specific terms (2):
ARL2BP HES1

Identifier: GO:0050731
Synonyms: up regulation of peptidyl-tyrosine phosphorylation; up-regulation of peptidyl-tyrosine phosphorylation; upregulation of peptidyl-tyrosine phosphorylation
Parent terms: is a positive regulation of protein phosphorylation; is a regulation of peptidyl-tyrosine phosphorylation
Regulates: positively regulates peptidyl-tyrosine phosphorylation
Child terms with annotated genes: positive regulation of tyrosine phosphorylation of STAT protein (2)
